Organism: Mus musculus
Source: miEAA, GO Annotations indirect mature

microRNAs (1):
- mmu-miR-9-5p

microRNA set: histone H3R17 methyltransferase activity (GO:0035642)
